Compound: PELITINIB
Species: Homo sapiens
Database: Probes & Drugs

Targets (110):
- CSNK1A1L (casein kinase 1 alpha 1 like): biochemical pActivity 6.0
- STK3 (serine/threonine kinase 3): biochemical pActivity 5.62
- PTK2 (protein tyrosine kinase 2): biochemical pActivity 5.36
- MARK1 (microtubule affinity regulating kinase 1): biochemical pActivity 5.4
- TYRO3 (TYRO3 protein tyrosine kinase): biochemical pActivity 5.43
- MAP4K2 (mitogen-activated protein kinase kinase kinase kinase 2): biochemical pActivity 5.64
- MAP2K2 (mitogen-activated protein kinase kinase 2): biochemical pActivity 5.83
- PKMYT1 (protein kinase, membrane associated tyrosine/threonine 1): biochemical pActivity 5.96
- STK36 (serine/threonine kinase 36): biochemical pActivity 5.66
- FGR (FGR proto-oncogene, Src family tyrosine kinase): biochemical pActivity 6.02
- TIE1 (tyrosine kinase with immunoglobulin like and EGF like domains 1): biochemical pActivity 6.0
- MAP4K1 (mitogen-activated protein kinase kinase kinase kinase 1): biochemical pActivity 6.26
- BMP2K (BMP2 inducible kinase): biochemical pActivity 5.66
- MAP3K1 (mitogen-activated protein kinase kinase kinase 1): biochemical pActivity 7.01
- CSNK1D (casein kinase 1 delta): biochemical pActivity 5.68
- EPHA5 (EPH receptor A5): biochemical pActivity 6.15
- AAK1 (AP2 associated kinase 1): biochemical pActivity 5.46
- MERTK (MER proto-oncogene, tyrosine kinase): biochemical pActivity 5.89
- MYLK2 (myosin light chain kinase 2): biochemical pActivity 5.58
- DLK1 (delta like non-canonical Notch ligand 1): biochemical pActivity 5.58
- DYRK1B (dual specificity tyrosine phosphorylation regulated kinase 1B): biochemical pActivity 5.4
- ERBB2 (erb-b2 receptor tyrosine kinase 2): inhibitor; covalent; biochemical pActivity 5.91; cellular pActivity 5.6
- KDR (kinase insert domain receptor): biochemical pActivity 5.5
- FER (FER tyrosine kinase): biochemical pActivity 5.83
- EIF2AK2 (eukaryotic translation initiation factor 2 alpha kinase 2): biochemical pActivity 5.72
- CAMKK1 (calcium/calmodulin dependent protein kinase kinase 1): biochemical pActivity 5.29
- CSNK1E (casein kinase 1 epsilon): biochemical pActivity 7.0
- STK4 (serine/threonine kinase 4): biochemical pActivity 5.43
- TNIK (TRAF2 and NCK interacting kinase): biochemical pActivity 6.77
- FECH (ferrochelatase): biochemical pActivity 4.98
- SLK (STE20 like kinase): biochemical pActivity 6.52
- STK33 (serine/threonine kinase 33): biochemical pActivity 5.35
- MAP3K4 (mitogen-activated protein kinase kinase kinase 4): biochemical pActivity 6.55
- STK24 (serine/threonine kinase 24): biochemical pActivity 5.68
- SYK (spleen associated tyrosine kinase): biochemical pActivity 5.53
- MAP3K3 (mitogen-activated protein kinase kinase kinase 3): biochemical pActivity 5.68
- TNK2 (tyrosine kinase non receptor 2): biochemical pActivity 5.66
- ALK (ALK receptor tyrosine kinase): biochemical pActivity 5.15
- FRK (fyn related Src family tyrosine kinase): biochemical pActivity 6.72
- CIT (citron rho-interacting serine/threonine kinase): biochemical pActivity 6.51
- MAP4K4 (mitogen-activated protein kinase kinase kinase kinase 4): biochemical pActivity 6.48
- NUAK2 (NUAK family kinase 2): biochemical pActivity 5.57
- ITK (IL2 inducible T cell kinase): biochemical pActivity 5.6
- TEK (TEK receptor tyrosine kinase): biochemical pActivity 5.54
- NEK1 (NIMA related kinase 1): biochemical pActivity 5.41
- CLK1 (CDC like kinase 1): biochemical pActivity 5.74
- BTK (Bruton tyrosine kinase): biochemical pActivity 5.82
- EPHA3 (EPH receptor A3): biochemical pActivity 5.4
- EGFR (epidermal growth factor receptor): inhibitor, modulator; covalent; biochemical pActivity 8.53; cellular pActivity 7.41; drug target
- STK38L (serine/threonine kinase 38 like): biochemical pActivity 5.51
- CDK16 (cyclin dependent kinase 16): biochemical pActivity 5.0
- STK17B (serine/threonine kinase 17b): biochemical pActivity 5.64
- TXK (TXK tyrosine kinase): biochemical pActivity 5.26
- AXL (AXL receptor tyrosine kinase): biochemical pActivity 6.04
- CLK3 (CDC like kinase 3): biochemical pActivity 5.46
- MAP4K5 (mitogen-activated protein kinase kinase kinase kinase 5): biochemical pActivity 8.0
- GAK (cyclin G associated kinase): biochemical pActivity 8.19
- ULK3 (unc-51 like kinase 3): biochemical pActivity 5.42
- REP: biochemical pActivity 5.9
- ABL1 (ABL proto-oncogene 1, non-receptor tyrosine kinase): biochemical pActivity 6.65
- WEE1 (WEE1 G2 checkpoint kinase): biochemical pActivity 6.11
- CAMKK2 (calcium/calmodulin dependent protein kinase kinase 2): biochemical pActivity 5.66
- PHKG1 (phosphorylase kinase catalytic subunit gamma 1): biochemical pActivity 5.64
- DAPK3 (death associated protein kinase 3): biochemical pActivity 5.48
- MAP2K1 (mitogen-activated protein kinase kinase 1): biochemical pActivity 5.75
- FYN (FYN proto-oncogene, Src family tyrosine kinase): biochemical pActivity 5.71
- LYN (LYN proto-oncogene, Src family tyrosine kinase): biochemical pActivity 6.08
- EPHB1 (EPH receptor B1): biochemical pActivity 5.38
- DMPK (DM1 protein kinase): biochemical pActivity 7.23
- FLT3 (fms related receptor tyrosine kinase 3): biochemical pActivity 5.55
- FES (FES proto-oncogene, tyrosine kinase): biochemical pActivity 5.24
- ABL2 (ABL proto-oncogene 2, non-receptor tyrosine kinase): biochemical pActivity 6.62
- MET (MET proto-oncogene, receptor tyrosine kinase): biochemical pActivity 5.21
- CSK (C-terminal Src kinase): biochemical pActivity 5.56
- PHKG2 (phosphorylase kinase catalytic subunit gamma 2): biochemical pActivity 5.6
- CLK2 (CDC like kinase 2): biochemical pActivity 5.96
- CAMK1D (calcium/calmodulin dependent protein kinase ID): biochemical pActivity 5.32
- STK25 (serine/threonine kinase 25): biochemical pActivity 5.47
- STK17A (serine/threonine kinase 17a): biochemical pActivity 6.97
- PIP4K2B (phosphatidylinositol-5-phosphate 4-kinase type 2 beta): biochemical pActivity 5.58
- EIF2AK4 (eukaryotic translation initiation factor 2 alpha kinase 4): biochemical pActivity 6.54
- EPHA6 (EPH receptor A6): biochemical pActivity 5.39
- BLK (BLK proto-oncogene, Src family tyrosine kinase): biochemical pActivity 7.11
- MAP3K20 (mitogen-activated protein kinase kinase kinase 20): biochemical pActivity 5.99
- DCLK3 (doublecortin like kinase 3): biochemical pActivity 5.31
- EPHB4 (EPH receptor B4): biochemical pActivity 5.72
- STK10 (serine/threonine kinase 10): biochemical pActivity 6.48
- JAK2 (Janus kinase 2): biochemical pActivity 5.7
- ERBB4 (erb-b2 receptor tyrosine kinase 4): cellular pActivity 5.52
- PAK1 (p21 (RAC1) activated kinase 1): biochemical pActivity 5.57
- RPS6KA2 (ribosomal protein S6 kinase A2): biochemical pActivity 5.07
- SIK2 (salt inducible kinase 2): biochemical pActivity 5.35
- BMX (BMX non-receptor tyrosine kinase): biochemical pActivity 5.13
- TNNI3K (TNNI3 interacting kinase): biochemical pActivity 5.14
- HCK (HCK proto-oncogene, Src family tyrosine kinase): biochemical pActivity 5.64
- CHEK1 (checkpoint kinase 1): biochemical pActivity 5.72
- COQ8B (coenzyme Q8B): biochemical pActivity 5.21
- NEK2 (NIMA related kinase 2): biochemical pActivity 6.18
- YES1 (YES proto-oncogene 1, Src family tyrosine kinase): biochemical pActivity 6.02
- PRKCD (protein kinase C delta): biochemical pActivity 5.34
- LCK (LCK proto-oncogene, Src family tyrosine kinase): biochemical pActivity 7.18
- STK32B (serine/threonine kinase 32B): biochemical pActivity 5.22
- MAP4K3 (mitogen-activated protein kinase kinase kinase kinase 3): biochemical pActivity 6.74
- SRC (SRC proto-oncogene, non-receptor tyrosine kinase): biochemical pActivity 6.74
- CSF1R (colony stimulating factor 1 receptor): biochemical pActivity 5.37
- WEE2 (WEE2 oocyte meiosis inhibiting kinase): biochemical pActivity 6.3
- BCR (BCR activator of RhoGEF and GTPase): biochemical pActivity 5.92
- EPHA8 (EPH receptor A8): biochemical pActivity 5.94
- CLK4 (CDC like kinase 4): biochemical pActivity 5.48
- JAK3 (Janus kinase 3): biochemical pActivity 7.6
